Gavia stellata: curated Gene Ontology annotations
Source: UniProt-GOA
Evidence codes: ISS sequence or structural similarity

DNA geometric change (biological process, GO:0032392)
- N328_02638 (High mobility group protein B3): involved in, ISS
- N328_10375 (HMG box domain-containing protein): involved in, ISS
- N328_10258 (High mobility group protein B2): involved in, ISS

absorption of visible light (biological process, GO:0016038)
- N328_07116 (Rhodopsin): involved in, ISS

activation of GTPase activity (biological process, GO:0090630)
- N328_07654 (Syndecan): involved in, ISS

calcium-mediated signaling (biological process, GO:0019722)
- N328_07459 (G-protein coupled receptors family 1 profile domain-containing protein): involved in, ISS

cellular response to light stimulus (biological process, GO:0071482)
- N328_02022 (G-protein coupled receptors family 1 profile domain-containing protein): involved in, ISS

defense response to Gram-negative bacterium (biological process, GO:0050829)
- N328_10258: involved in, ISS

defense response to Gram-positive bacterium (biological process, GO:0050830)
- N328_10258: involved in, ISS

inflammatory response to antigenic stimulus (biological process, GO:0002437)
- N328_10258: involved in, ISS

light absorption (biological process, GO:0016037)
- N328_07116: involved in, ISS

mRNA stabilization (biological process, GO:0048255)
- N328_10173 (Glucagon / GIP / secretin / VIP family domain-containing protein): involved in, ISS

mesenchyme migration (biological process, GO:0090131)
- N328_07609 (Actin, aortic smooth muscle): involved in, ISS

muscle cell proliferation (biological process, GO:0033002)
- N328_02541 (Growth/differentiation factor 8): involved in, ISS

negative regulation of DNA-templated transcription (biological process, GO:0045892)
- N328_02689 (Aryl hydrocarbon receptor repressor): involved in, ISS

negative regulation of appetite (biological process, GO:0032099)
- N328_12342 (Glucagon / GIP / secretin / VIP family domain-containing protein): involved in, ISS

negative regulation of myoblast proliferation (biological process, GO:2000818)
- N328_02541: involved in, ISS

negative regulation of satellite cell differentiation (biological process, GO:1902725)
- N328_07654: involved in, ISS
- N328_02541: involved in, ISS

negative regulation of skeletal muscle satellite cell proliferation (biological process, GO:1902723)
- N328_07654: involved in, ISS
- N328_02541: involved in, ISS

phototransduction, visible light (biological process, GO:0007603)
- N328_02022: involved in, ISS

positive regulation of gene expression (biological process, GO:0010628)
- N328_07609: involved in, ISS (has input UniProtKB:E1C3A6)

positive regulation of protein localization to plasma membrane (biological process, GO:1903078)
- N328_07654: involved in, ISS

positive regulation of protein tyrosine kinase activity (biological process, GO:0061098)
- N328_07654: involved in, ISS

prolactin secretion (biological process, GO:0070459)
- N328_10173: involved in, ISS

regulation of protein localization to plasma membrane (biological process, GO:1903076)
- N328_07654: involved in, ISS

response to antibiotic (biological process, GO:0046677)
- N328_09587 (Histidine kinase/HSP90-like ATPase domain-containing protein): involved in, ISS

response to cold (biological process, GO:0009409)
- N328_12149 (60 kDa heat shock protein, mitochondrial): involved in, ISS
- N328_09587: involved in, ISS

response to heat (biological process, GO:0009408)
- N328_09587: involved in, ISS

response to lipopolysaccharide (biological process, GO:0032496)
- N328_10258: involved in, ISS

skeletal muscle satellite cell migration (biological process, GO:1902766)
- N328_07654: involved in, ISS

wound healing, spreading of cells (biological process, GO:0044319)
- N328_07654: involved in, ISS

DNA binding, bending (molecular function, GO:0008301)
- N328_02638: enables, ISS
- N328_10375: enables, ISS
- N328_10258: enables, ISS

G protein-coupled photoreceptor activity (molecular function, GO:0008020)
- N328_02022: enables, ISS

G protein-coupled receptor activity (molecular function, GO:0004930)
- N328_07459: enables, ISS

all-trans-retinyl-ester hydrolase, 11-cis retinol forming activity (molecular function, GO:0052885)
- N328_09445 (Retinoid isomerohydrolase): enables, ISS

bubble DNA binding (molecular function, GO:0000405)
- N328_10375: enables, ISS

calcium ion binding (molecular function, GO:0005509)
- N328_05175 (Troponin C, slow skeletal and cardiac muscles): enables, ISS

carbon monoxide binding (molecular function, GO:0070025)
- N328_01585 (Myoglobin): enables, ISS

cardiolipin binding (molecular function, GO:1901612)
- N328_09445: enables, ISS

core promoter sequence-specific DNA binding (molecular function, GO:0001046)
- N328_02689: enables, ISS

four-way junction DNA binding (molecular function, GO:0000400)
- N328_02638: enables, ISS
- N328_10375: enables, ISS
- N328_10258: enables, ISS

oxygen binding (molecular function, GO:0019825)
- N328_01585: enables, ISS

peptide hormone binding (molecular function, GO:0017046)
- N328_07459: enables, ISS

phosphatidylcholine binding (molecular function, GO:0031210)
- N328_09445: enables, ISS

phosphatidylserine binding (molecular function, GO:0001786)
- N328_09445: enables, ISS

protein heterodimerization activity (molecular function, GO:0046982)
- N328_02689: enables, ISS

supercoiled DNA binding (molecular function, GO:0097100)
- N328_10375: enables, ISS

transmembrane signaling receptor activity (molecular function, GO:0004888)
- N328_07459: enables, ISS

vinculin binding (molecular function, GO:0017166)
- N328_07475 (Paxillin): enables, ISS

axon (cellular component, GO:0030424)
- N328_02022: located in, ISS

brush border (cellular component, GO:0005903)
- N328_07997 (Vinculin): located in, ISS

cell body (cellular component, GO:0044297)
- N328_07609: located in, ISS (part of mesenchymal stem cell)

cell leading edge (cellular component, GO:0031252)
- N328_06071 (Cysteine and glycine-rich protein 1): located in, ISS

cytoplasm (cellular component, GO:0005737)
- N328_04907 (Eukaryotic translation initiation factor 2 subunit 1): located in, ISS
- N328_09587: located in, ISS
- N328_06071: located in, ISS
- N328_01585: located in, ISS (part of pigmented layer of retina; part of outer plexiform layer of retina; part of retinal ganglion cell; part of camera-type eye photoreceptor cell)
- N328_07609: located in, ISS (part of mesenchymal stem cell)
- N328_10258: located in, ISS

extracellular region (cellular component, GO:0005576)
- N328_01511 (Prolactin): located in, ISS
- N328_02541: located in, ISS
- N328_06952 (Thyroglobulin type-1 domain-containing protein): located in, ISS
- N328_10258: located in, ISS

filopodium (cellular component, GO:0030175)
- N328_07609: located in, ISS (part of mesenchymal stem cell)

focal adhesion (cellular component, GO:0005925)
- N328_06071: located in, ISS
- N328_07475: located in, ISS

inner dense plaque of desmosome (cellular component, GO:0090637)
- N328_07997: located in, ISS

lamellipodium (cellular component, GO:0030027)
- N328_07609: located in, ISS (part of mesenchymal stem cell)

membrane (cellular component, GO:0016020)
- N328_09445: located in, ISS

nucleus (cellular component, GO:0005634)
- N328_09587: located in, ISS
- N328_02296 (Actin-related protein 6): located in, ISS
- N328_10258: located in, ISS

outer dense plaque of desmosome (cellular component, GO:0090636)
- N328_07997: located in, ISS

perikaryon (cellular component, GO:0043204)
- N328_02022: located in, ISS

plasma membrane (cellular component, GO:0005886)
- N328_07997: located in, ISS
- N328_06705 (Protein kinase C alpha type): located in, ISS
- N328_07459: located in, ISS
- N328_07475: located in, ISS

stress fiber (cellular component, GO:0001725)
- N328_06071: located in, ISS
- N328_07475: located in, ISS

terminal web (cellular component, GO:1990357)
- N328_07997: located in, ISS

transcription regulator complex (cellular component, GO:0005667)
- N328_02689: part of, ISS

zonula adherens (cellular component, GO:0005915)
- N328_07997: located in, ISS
